interphotoreceptor matrix
Xenopus tropicalis, Gene Ontology annotations

A specialized extracellularc matrix that surrounds the photoreceptors of the retina and lies between them and the apical surface of the retinal pigment epithelium. The IPM has been implicated in several important activities required for photoreceptor function and maintenance.

Identifier: GO:0033165
Parent terms: is a specialized extracellular matrix
Child terms with annotated genes: cone matrix sheath (1)
Aspect: cellular component
Evidence codes: IEA electronic annotation

Genes annotated directly: located in, IEA (5):
- impg1 (interphotoreceptor matrix proteoglycan 1)
- impg2 (interphotoreceptor matrix proteoglycan 2)
- LOC100497279 (uncharacterized threonine-rich GPI-anchored glycoprotein PJ4664.02)
- rbp3 (retinol binding protein 3)
- vcan (versican)
